# hypothermia

Organism: Homo sapiens
Source: Harmonizome dataset HPO Gene-Disease Associations
Set type: phenotype
Association: gene-phenotype associations by mapping disease genes to disease phenotypes
Measurement: association by data aggregation

Reduced body temperature due to failed thermoregulation. (Human Phenotype Ontology, HP_0002045)

Genes (8):
- ATP7A (ATPase copper transporting alpha)
- DDC (dopa decarboxylase)
- TSPYL1 (TSPY like 1)
- DBH (dopamine beta-hydroxylase)
- DGUOK (deoxyguanosine kinase)
- ACADSB (acyl-CoA dehydrogenase short/branched chain)
- SCN9A (sodium voltage-gated channel alpha subunit 9)
- PAX8 (paired box 8)

Link: http://compbio.charite.de/hpoweb/showterm?id=HP:0002045
